Organism: Drosophila melanogaster
Source: Alliance of Genome Resources curated wild-type expression

Genes expressed here (1):
- Trhn (Tryptophan hydroxylase neuronal): (adult stage, in situ reporter) PMID:27618265

Further genes annotated to more specific terms (13):
acj6, CG7707, Chi, ct, Eaat2, fru, Mmp2, path, Rcd-1r, Sxl, Ten-a, tup, vvl

Structure: adult ALl1 lineage neuron
Any neuron (FBbt:00005106) that is part of some adult (FBbt:00003004) and develops from some neuroblast BAlc (FBbt:00067347).
Identifier: FBbt:00050025
Synonyms: adult ALl1 lineage neuron; adult BAlc lineage neuron; adult lAL lineage neuron; adult lNB lineage neuron; adult lPN lineage neuron
Parent terms: is a adult CNS neuron; is a BAlc lineage neuron; part of adult ALl1 lineage clone
Child terms with annotated genes: adult local interneuron of the lateral ALl1 neuroblast (1); adult antennal lobe projection neuron lPN (8); adult fruitless aDT-e neuron (6); antennal mechanosensory and motor center B1 projection neuron (4)
